lipoate synthase activity
Macaca mulatta, Gene Ontology annotations

Catalysis of the reaction: [[Fe-S] cluster scaffold protein carrying a second [4Fe-4S]2+ cluster] + N(6)-octanoyl-L-lysyl-[protein] + 2 oxidized [2Fe-2S]-[ferredoxin] + 2 S-adenosyl-L-methionine + 4 H+ = [[Fe-S] cluster scaffold protein] + N(6)-[(R)-dihydrolipoyl]-L-lysyl-[protein] + 4 Fe3+ + 2 hydrogen sulfide + 2 5'-deoxyadenosine + 2 L-methionine + 2 reduced [2Fe-2S]-[ferredoxin].

Identifier: GO:0016992
Synonyms: lipoic acid synthase
Parent terms: is a sulfurtransferase activity
Aspect: molecular function
Evidence codes: IBA biological aspect of ancestor; IEA electronic annotation

Genes annotated directly (1):
- LIAS (lipoic acid synthetase): enables, IEA; IBA
